Organism: Rattus norvegicus
Source: Gene Ontology annotations
Aspect: molecular function
Evidence codes: IEA electronic annotation; ISO sequence orthology

Genes annotated directly (2):
- Blm (BLM RecQ like helicase): enables, IEA; ISO
- Wrn (WRN RecQ like helicase): enables, ISO

GO term: forked DNA-dependent helicase activity
Unwinding a DNA helix containing forked DNA, driven by ATP hydrolysis.
Identifier: GO:0061749
Parent terms: is a DNA helicase activity
